Vasculature-endothelial Cell
Homo sapiens, Enrichr library Tabula Sapiens

Set type: marker genes of a cell type
Resource: https://tabula-sapiens-portal.ds.czbiohub.org/

Genes (100):
ACKR1, ACTG1, ADIRF, B2M, CD74, CLU, EEF1A1, EIF1, FAU, FOS, FTH1, FTL, GAPDH, GSN, H3-3B, HLA-B, HLA-E, IFI27, IFITM3, IGFBP7, ITM2B, KLF2, MGP, MT-ATP6, MT-CO1,
MT-CO2, MT-CO3, MT-CYB, MT-ND3, MT-ND4, NACA, PTMA, RACK1, RPL10A, RPL11, RPL12, RPL13A, RPL14, RPL15, RPL18, RPL18A, RPL19, RPL21, RPL23A, RPL26, RPL27A, RPL28, RPL29, RPL3, RPL30,
RPL32, RPL34, RPL35A, RPL36, RPL37, RPL37A, RPL39, RPL41, RPL5, RPL6, RPL7A, RPL8, RPL9, RPLP1, RPLP2, RPS11, RPS13, RPS14, RPS15, RPS15A, RPS16, RPS18, RPS19, RPS2, RPS21,
RPS23, RPS24, RPS25, RPS26, RPS27, RPS27A, RPS28, RPS29, RPS3, RPS3A, RPS4X, RPS5, RPS6, RPS7, RPS8, RPS9, S100A6, SPARCL1, TMSB10, TMSB4X, TPT1, TXNIP, VIM, VWF, ZFP36
